# regulation of cellular component organization

Organism: Candida albicans SC5314
Source: Gene Ontology annotations
Aspect: biological process
Evidence codes: IMP mutant phenotype

Any process that modulates the frequency, rate or extent of a process involved in the formation, arrangement of constituent parts, or disassembly of cell structures, including the plasma membrane and any external encapsulating structures such as the cell wall and cell envelope.

Genes annotated directly (1):
- RSR1 (Ras family GTPase): acts upstream of or within, IMP PMID:33051364

Further genes annotated to more specific terms (123):
CHK1, SGO1, CAALFM_C603290WA, CAALFM_C111250WA, CAALFM_CR10610CA, CAALFM_C600660CA, HRR25, NAA20, MKK2, BUB2, TEC1, CAALFM_C401950WA, CRL1, CDC27, ABP1, SKY1, CAALFM_C405220CA, RTA3, ASH1, BUB1, RGD1, STP1, AIP5, FRK1, CDC5,
CAALFM_C702780WA, GEM1, UBC4, CAALFM_C600260WA, HSL1, CAALFM_C405340WA, RHO1, SSU81, HAT2, MKC1, UBC8, MAC1, MPS1, RAC1, CAALFM_CR06090WA, VIP1, CAALFM_C101180CA, CAALFM_C306810WA, SSU72, YPT7, HAT1, CAALFM_C112660WA, YPT72, SAC7, CLB2,
CST20, APC1, CDC42, USO5, GIN4, MOB1, SDS24, MCM1, RAS1, EIP1, CDC14, CAALFM_C703480WA, MAD2, RTS1, HST7, WOR1, CMP1, CAALFM_C604120CA, HMO1, CDC23, GLC7, LRG1, CAALFM_C207530CA, CAALFM_CR01180WA, CAALFM_C306150WA,
OFD1, RPT4, CDC28, BZZ1, DBF2, HAP31, BEM1, SPO22, CAALFM_C405330CA, NRP1, MEC1, CPH1, HAP2, RHO3, CDC24, ACE2, ULP2, SLA1, YPT31, RAP1, ARC15, CPH2, BUB3, ARC18, RHO2,
SNF5, TEM1, CAALFM_C206770WA, PTC6, IPL1, GLE1, RHB1, ENV7, ZCF8, HAP5, FKH2, CGR1, RIM1, ESA1, ESP1, SDS22, SWI1, EFG1, KIN2, GLE2, PFY1, CDC15, KOG1

Identifier: GO:0051128
Synonyms: regulation of cellular component organisation
Parent terms: is a regulation of cellular process
Regulates: regulates cellular component organization
Child terms with annotated genes: regulation of cell growth (30); regulation of endocytosis (2); regulation of cell projection organization (4); regulation of organelle organization (75); regulation of protein-containing complex disassembly (6); regulation of protein-containing complex assembly (11); negative regulation of cellular component organization (21); positive regulation of cellular component organization (32); regulation of fungal-type cell wall organization (9); regulation of phospholipid translocation (1); regulation of linear element assembly (2); regulation of cell septum assembly (13); regulation of chromatin organization (4); regulation of supramolecular fiber organization (12); regulation of ascospore-type prospore membrane formation (2)
